Disease: mitochondrial trifunctional protein deficiency 2
Species: Drosophila melanogaster
Database: Alliance of Genome Resources disease annotations
Description: A mitochondrial trifunctional protein deficiency that has material basis in homozygous or compound heterozygous mutation in the HADHB gene the beta subunit of the mitochondrial trifunctional protein, on chromosome 2p23.3.
Identifier: DOID:0060999
Synonyms: MTPD2; trifunctional protein deficiency, type 2
Parent terms: is a mitochondrial trifunctional protein deficiency
Evidence codes: IEA electronic annotation

Associated genes (1):
- Mtpbeta (Mitochondrial trifunctional protein beta subunit): implicated via orthology, IEA based on HADHB (Hsa)
